Organism: Homo sapiens
Source: miEAA, GO Annotations indirect mature

microRNAs (5):
- hsa-miR-133a-3p
- hsa-miR-133b
- hsa-miR-26b-5p
- hsa-miR-513a-3p
- hsa-miR-92a-3p

microRNA set: nitric oxide storage (GO:0035732)
